Cell type: Myeloid progenitor cell, Peritoneal fluid
Species: Homo sapiens
Database: CellMarker 2.0
Cell Ontology: CL:0000839
Papers: Mass cytometry analysis reveals a distinct immune environment in peritoneal fluid in endometriosis: a characterisation study. BMC medicine 2020 (PMID 31907005)
Tissue: Peritoneal fluid
Condition: normal

Marker genes (1):
- KIT (KIT proto-oncogene, receptor tyrosine kinase): reported as CD117; experiment (PMID 31907005)
